# TMEM9B

Organism: Homo sapiens
Source: Enrichr library BioPlex 2017
Set type: proteins that physically interact with the named protein or belong to its complex
Resource: http://bioplex.hms.harvard.edu/

Genes (24):
DNM1, ABCB9, GGA1, YIF1A, ABCA3, TRAF2, PDZD8, CLEC2D, CLCN5, DNM2, MYADM, DNAJC13, FLVCR1, DNM3, LTAP1, VANGL2, RIF1, ENTREP3, JPH1, BIRC2, DCAKD, CLCN3, TRDN, ARFGEF2
